Disease: Thyroid Nodule
Species: Rattus norvegicus
Database: Rat Genome Database disease ontology annotations
Description: A small circumscribed mass in the THYROID GLAND that can be of neoplastic growth or non-neoplastic abnormality. It lacks a well-defined capsule or glandular architecture. Thyroid nodules are often benign but can be malignant. The growth of nodules can lead to a multinodular goiter (GOITER, NODULAR).
Identifier: DOID:9005809
Synonyms: Thyroid Nodules
Parent terms: is a Thyroid Neoplasms
Evidence codes: ISO sequence orthology

Genes annotated directly (5):
- Crebbp (CREB binding lysine acetyltransferase): ISO from ClinVar PMID:25741868
- Tlk2 (tousled-like kinase 2): ISO from ClinVar PMID:25741868
- Tsc2 (TSC complex subunit 2): ISO from ClinVar PMID:18792920
- Tg (thyroglobulin): treatment, ISO PMID:15704609
- Sqstm1 (sequestosome 1): ISO from ClinVar PMID:25741868
